Phenotype: normal histone exchange at transposable element
Species: Schizosaccharomyces pombe
Database: PomBase single-locus phenotype annotations
Description: A cellular process phenotype observed in the vegetative growth phase of the life cycle in which histone exchange occurs to a normal (i.e. indistinguishable from wild type) extent at transposable elements. Histone exchange is replacement, within chromatin, of resident histones or histone subunits with alternative, sometimes variant, histones or subunits.
Identifier: FYPO:0007000
Synonyms: normal histone exchange at transposable element during vegetative growth; normal histone exchange at transposon
Parent terms: is a normal dynamic protein localization pattern

Genes whose perturbation gives this phenotype (1):
- ddb1 (protein Ddb1): ddb1delta (deletion, Other) PMID:26518661
